Organism: Homo sapiens
Source: Gene Ontology annotations
Aspect: molecular function
Evidence codes: IBA biological aspect of ancestor; IDA direct assay; IEA electronic annotation

Genes annotated directly (1):
- ALG3 (ALG3 alpha-1,3- mannosyltransferase): enables, IDA PMID:10581255; IEA; IBA

GO term: dol-P-Man:Man(5)GlcNAc(2)-PP-Dol alpha-1,3-mannosyltransferase activity
Catalysis of the reaction: an alpha-D-Man-(1->2)-alpha-D-Man-(1->2)-alpha-D-Man-(1->3)-[alpha-D-Man-(1->6)]-beta-D-Man-(1->4)-beta-D-GlcNAc-(1->4)-alpha-D-GlcNAc-diphospho-di-trans,poly-cis-dolichol + a di-trans,poly-cis-dolichyl beta-D-mannosyl phosphate = an alpha-D-Man-(1->2)-alpha-D-Man-(1->2)-alpha-D-Man-(1->3)-[alpha-D-Man-(1->3)-alpha-D-Man-(1->6)]-beta-D-Man-(1->4)-beta-D-GlcNAc-(1->4)-alpha-D-GlcNAc-diphospho-di-trans,poly-cis-dolichol + a di-trans,poly-cis-dolichyl phosphate + H+.
Identifier: GO:0052925
Parent terms: is a alpha-1,3-mannosyltransferase activity; is a GlcNAc(2)-PP-Dol mannosyltransferase activity
